Organism: Drosophila melanogaster
Source: Alliance of Genome Resources curated wild-type expression

Genes expressed here (87):
- aay (astray): (embryonic stage 11, RNA in situ); (embryonic stage 12, RNA in situ)
- Agpat3 (1-Acylglycerol-3-phosphate O-acyltransferase 3): (embryonic stage 11, RNA in situ); (embryonic stage 12, RNA in situ)
- Aldh (Aldehyde dehydrogenase): (embryonic stage 11, RNA in situ); (embryonic stage 12, RNA in situ)
- alpha-Est7 (alpha-Esterase-7): (embryonic stage 11, RNA in situ); (embryonic stage 12, RNA in situ)
- Ance-4 (Ance-4): (embryonic stage 12, RNA in situ); (embryonic stage 11, RNA in situ)
- ApepP (Aminopeptidase P): (embryonic stage 11, RNA in situ); (embryonic stage 12, RNA in situ)
- atos (atossa): (embryonic stage 11, RNA in situ); (embryonic stage 12, RNA in situ)
- Atox1 (Antioxidant 1 copper chaperone): (embryonic stage 12, RNA in situ); (embryonic stage 11, RNA in situ)
- bap (bagpipe): (embryonic stage 11, RNA in situ); (embryonic stage 12, RNA in situ)
- CD98hc (CD98 heavy chain): (embryonic stage 12, RNA in situ); (embryonic stage 11, RNA in situ)
- CG10467 (uncharacterized protein): (embryonic stage 12, RNA in situ); (embryonic stage 11, RNA in situ)
- CG10602 (uncharacterized protein): (embryonic stage 11, RNA in situ); (embryonic stage 12, RNA in situ)
- CG10621 (uncharacterized protein): (embryonic stage 12, RNA in situ); (embryonic stage 11, RNA in situ)
- CG11791 (uncharacterized protein): (embryonic stage 11, RNA in situ); (embryonic stage 12, RNA in situ)
- CG12177 (uncharacterized protein): (embryonic stage 11, RNA in situ); (embryonic stage 12, RNA in situ)
- CG15118 (uncharacterized protein): (embryonic stage 12, RNA in situ); (embryonic stage 11, RNA in situ)
- CG15739 (uncharacterized protein): (embryonic stage 11, RNA in situ); (embryonic stage 12, RNA in situ)
- CG17065 (uncharacterized protein): (embryonic stage 11, RNA in situ); (embryonic stage 12, RNA in situ)
- CG17109 (uncharacterized protein): (embryonic stage 11, RNA in situ); (embryonic stage 12, RNA in situ)
- CG1847 (uncharacterized protein): (embryonic stage 11, RNA in situ); (embryonic stage 12, RNA in situ)
- CG2003 (uncharacterized protein): (embryonic stage 12, RNA in situ); (embryonic stage 11, RNA in situ)
- CG2915 (uncharacterized protein): (embryonic stage 11, RNA in situ); (embryonic stage 12, RNA in situ)
- CG31431 (uncharacterized protein): (embryonic stage 12, RNA in situ); (embryonic stage 11, RNA in situ)
- CG3829 (uncharacterized protein): (embryonic stage 11, RNA in situ); (embryonic stage 12, RNA in situ)
- CG42460 (uncharacterized protein): (third instar larval stage, RNA in situ) PMID:20689801
- CG46385 (uncharacterized protein): (embryonic stage 12, RNA in situ); (embryonic stage 11, RNA in situ)
- CG5828 (uncharacterized protein): (embryonic stage 11, RNA in situ); (embryonic stage 12, RNA in situ)
- CG6769 (uncharacterized protein): (embryonic stage 12, RNA in situ); (embryonic stage 11, RNA in situ)
- CG7943 (uncharacterized protein): (embryonic stage 11, RNA in situ); (embryonic stage 12, RNA in situ)
- CG8036 (uncharacterized protein): (embryonic stage 12, RNA in situ); (embryonic stage 11, RNA in situ)
- CG8112 (uncharacterized protein): (embryonic stage 12, RNA in situ); (embryonic stage 11, RNA in situ)
- CG8745 (uncharacterized protein): (embryonic stage 11, RNA in situ); (embryonic stage 12, RNA in situ)
- CG9119 (uncharacterized protein): (embryonic stage 11, RNA in situ); (embryonic stage 12, RNA in situ)
- CG9743 (uncharacterized protein): (embryonic stage 12, RNA in situ); (embryonic stage 11, RNA in situ)
- Cndp2 (Cytosolic non-specific dipeptidase 2): (embryonic stage 12, RNA in situ); (embryonic stage 11, RNA in situ)
- cpb (capping protein beta): (embryonic stage 11, RNA in situ); (embryonic stage 12, RNA in situ)
- crq (croquemort): (embryonic stage 11, RNA in situ); (embryonic stage 12, RNA in situ)
- cv-d (crossveinless d): (embryonic stage 12, RNA in situ); (embryonic stage 11, RNA in situ)
- Cyt-b5-r (Cytochrome b5-related): (embryonic stage 11, RNA in situ); (embryonic stage 12, RNA in situ)
- Dgat2 (Diacylglycerol O-acyltransferase 2): (embryonic stage 11, RNA in situ); (embryonic stage 12, RNA in situ)
- DIP-delta (Dpr-interacting protein delta): (embryonic stage 11, RNA in situ); (embryonic stage 12, RNA in situ)
- Fatp3 (Fatty acid transport protein 3): (embryonic stage 11, RNA in situ); (embryonic stage 12, RNA in situ)
- fbp (fructose-1,6-bisphosphatase): (embryonic stage 12, RNA in situ); (embryonic stage 11, RNA in situ)
- Fer1HCH (Ferritin 1 heavy chain homologue): (embryonic stage 12, RNA in situ); (embryonic stage 11, RNA in situ)
- Fer2LCH (Ferritin 2 light chain homologue): (embryonic stage 11, RNA in situ); (embryonic stage 12, RNA in situ)
- Fkbp59 (FK506-binding protein 59kD): (embryonic stage 11, RNA in situ); (embryonic stage 12, RNA in situ)
- fok (fledgling of Klp38B): (embryonic stage 12, RNA in situ); (embryonic stage 11, RNA in situ)
- gb (genderblind): (embryonic stage 12, RNA in situ); (embryonic stage 11, RNA in situ)
- Glut4EF (Glucose transporter 4 enhancer factor): (embryonic stage 11, RNA in situ); (embryonic stage 12, RNA in situ)
- Glys (Glycogen synthase): (embryonic stage 11, RNA in situ); (embryonic stage 12, RNA in situ)
- GstE12 (Glutathione S transferase E12): (embryonic stage 11, RNA in situ); (embryonic stage 12, RNA in situ)
- gt (giant): (embryonic stage 12, RNA in situ); (embryonic stage 11, RNA in situ)
- Hsf (Heat shock factor): (embryonic stage 11, RNA in situ); (embryonic stage 12, RNA in situ)
- Hsp26 (Heat shock protein 26): (embryonic stage 12, RNA in situ); (embryonic stage 11, RNA in situ)
- Ilp4 (Insulin-like peptide 4): (embryonic stage 11, RNA in situ); (embryonic stage 12, RNA in situ)
- IP3K2 (Inositol 1,4,5-triphosphate kinase 2): (embryonic stage 12, RNA in situ); (embryonic stage 11, RNA in situ)
- Kaz-m1 (Kazal-type protease inhibitor m1): (embryonic stage 11, RNA in situ); (embryonic stage 12, RNA in situ)
- lz (lozenge): (late extended germ band stage, in situ reporter) PMID:21386906; (second instar larval stage, in situ reporter) PMID:19460351; 7 more
- Men (Malic enzyme): (embryonic stage 12, RNA in situ); (embryonic stage 11, RNA in situ)
- MESR3 (Misexpression suppressor of ras 3): (embryonic stage 12, RNA in situ); (embryonic stage 11, RNA in situ)
- Mlf (Myelodysplasia/myeloid leukemia factor): (embryonic stage 12, RNA in situ); (embryonic stage 11, RNA in situ)
- nemy (no extended memory): (embryonic stage 12, RNA in situ); (embryonic stage 11, RNA in situ)
- Osbp (Oxysterol binding protein): (embryonic stage 12, RNA in situ); (embryonic stage 11, RNA in situ)
- Pde1c (Phosphodiesterase 1c): (embryonic stage 11, RNA in situ); (embryonic stage 12, RNA in situ)
- Pfrx (6-phosphofructo-2-kinase): (embryonic stage 11, RNA in situ); (embryonic stage 12, RNA in situ)
- phu (phurba tashi): (embryonic stage 11, RNA in situ); (embryonic stage 12, RNA in situ)
- PPO1 (Prophenoloxidase 1): (embryonic stage 11, RNA in situ); (embryonic stage 12, RNA in situ)
- PPO2 (Prophenoloxidase 2): (embryonic stage 11, RNA in situ); (embryonic stage 12, RNA in situ)
- PPO3 (Prophenoloxidase 3): (embryonic stage 12, RNA in situ); (embryonic stage 11, RNA in situ)
- Prx2 (Peroxiredoxin 2): (embryonic stage 12, RNA in situ); (embryonic stage 11, RNA in situ)
- Pxn (Peroxidasin): (embryonic stage 12, RNA in situ); (embryonic stage 11, RNA in situ)
- Rift (Riboflavin transporter): (embryonic stage 11, RNA in situ); (embryonic stage 12, RNA in situ)
- ry (rosy): (embryonic stage 12, RNA in situ); (embryonic stage 11, RNA in situ)
- scf (supercoiling factor): (embryonic stage 11, RNA in situ); (embryonic stage 12, RNA in situ)
- sel (seele): (embryonic stage 11, RNA in situ); (embryonic stage 12, RNA in situ)
- sgl (sugarless): (embryonic stage 12, RNA in situ); (embryonic stage 11, RNA in situ)
- shep (alan shepard): (embryonic stage 11, RNA in situ); (embryonic stage 12, RNA in situ)
- slp1 (sloppy paired 1): (embryonic stage 11, RNA in situ); (embryonic stage 12, RNA in situ)
- srp (serpent): (embryonic stage 12, RNA in situ); (embryonic stage 9, in situ reporter) PMID:15239955; 11 more
- Tep2 (Thioester-containing protein 2): (embryonic stage 11, RNA in situ); (embryonic stage 12, RNA in situ)
- TM4SF (Transmembrane 4 superfamily): (embryonic stage 12, RNA in situ); (embryonic stage 11, RNA in situ)
- Tsp2A (Tetraspanin 2A): (embryonic stage 11, RNA in situ); (embryonic stage 12, RNA in situ)
- Tsp96F (Tetraspanin 96F): (embryonic stage 12, RNA in situ); (embryonic stage 11, RNA in situ)
- Ugt317A1 (UDP-glycosyltransferase family 317 member A1): (embryonic stage 12, RNA in situ); (embryonic stage 11, RNA in situ)
- Ugt37D1 (UDP-glycosyltransferase family 37 member D1): (embryonic stage 12, RNA in situ); (embryonic stage 11, RNA in situ)
- vsg (visgun): (embryonic stage 12, RNA in situ); (embryonic stage 11, RNA in situ)
- ZnT63C (Zinc transporter 63C): (embryonic stage 11, RNA in situ); (embryonic stage 12, RNA in situ)

Structure: procrystal cell
An immature crystal cell. These cells measure 8 to 9 micrometers in diameter and can be distinguished from prohemocytes by the lack of cytoplasmic processes and fewer ribosomes, rough endoplasmic reticulum, mitochondria and Golgi bodies (Shrestha and Gateff, 1982). They express lozenge, an early crystal cell marker (Honti et al., 2014).
Identifier: FBbt:00001689
Parent terms: is a prohemocyte
